Structure: adult abdominal lateral multidendritic neuron ldaA-like
Species: Drosophila melanogaster
Database: Alliance of Genome Resources curated wild-type expression
Description: Mechanosensory multidendritic neuron that innervates the adult abdomen, extending dendrites under the ventral body wall (pleural membrane). It is highly similar to the adult ldaA neuron and their cell bodies are attached (Shimono et al., 2009).
Identifier: FBbt:00048435
Parent terms: is a adult abdominal multidendritic neuron

Genes expressed here (5):
- elav (embryonic lethal abnormal vision): (adult stage, in situ reporter) PMID:19799768
- Gr66a (Gustatory receptor 66a): (adult stage, in situ reporter) PMID:19799768
- ppk (pickpocket): (adult stage, in situ reporter) PMID:19799768
- RluA-1 (RluA pseudouridine synthase 1): (adult stage, in situ reporter) PMID:19799768
- smid (smallminded): (adult stage, in situ reporter) PMID:19799768
